anomaly of the limb diaphyses
Homo sapiens, Harmonizome dataset HPO Gene-Disease Associations

A structural abnormality of a diaphysis of the arm or leg. (Human Phenotype Ontology, HP_0006504)

Link: http://compbio.charite.de/hpoweb/showterm?id=HP:0006504
Set type: phenotype
Association: gene-phenotype associations by mapping disease genes to disease phenotypes
Measurement: association by data aggregation

Genes (160):
CYP2R1, RECQL4, NF1, RMRP, ATRX, DYM, HOXA11, COL9A3, CTNS, CYP19A1, TNFRSF11B, KIF7, FAM20C, PHEX, EHHADH, LRP5, NSD1, MPST, COL9A2, RUNX2, BPNT2, BMPR1B, B9D1, KRAS, TBXAS1,
CLCN5, PAPSS2, CTC1, TCIRG1, EVC, TCTN2, TMEM231, ALPL, NPR2, GLB1, COL11A1, MKS1, MAP2K1, FAM111A, CLCN7, IHH, FGFR1, C12orf57, TRPS1, NOTCH2, P3H1, CRKL, SCARF2, SHH, GDF5,
MAP2K2, VDR, MAPK1, LIMK1, EVC2, B3GALT6, CBS, PTPN11, BCOR, ZBTB20, SKI, COMP, FLNA, BRAF, BCR, SNX10, PCNT, GTF2IRD1, FGFR3, SMOC1, PCYT1A, ATP7A, COL2A1, ELN, SLCO2A1,
B3GAT3, MAN2B1, RPGRIP1L, SLC34A3, ANO5, ESCO2, WDR35, SERPINH1, SOX9, VPS13B, MATN3, TNFSF11, GALNS, RAB33B, RBM8A, LIFR, COL9A1, LMBR1, TRPV4, LBR, SULF1, MMP9, ARSB, SLC26A2, CA2,
TMEM216, OCRL, B9D2, PLOD2, CC2D2A, POR, ACAN, GNPTG, RPGRIP1, EIF2AK3, HPGD, SHOX, FLNB, CHST3, BAZ1B, MTAP, MMP13, ORC6, COL1A1, RNU4ATAC, ORC1, WDPCP, TMEM67, PEPD, CANT1,
RFC2, COL1A2, CCN6, DYNC2H1, NKX3-2, EXT2, IFT172, FBN1, COL10A1, SH3PXD2B, KIF22, HSPG2, DYNC2I1, SLCO5A1, CRTAP, GTF2I, CYP27B1, TBL2, PTH1R, B2M, TGFB1, FGFR2, FKBP10, EXT1, TCTN3,
NEK8, IDUA, WNT7A, SETBP1, HBB, CEP290, CLIP2, PYCR1, RAB23, NFIX
